Organism: Homo sapiens
Source: GeneSigDB
Tissue: Viral
Study organism: Human
Platform: affy_HuGeneFL
Source paper: PMID 11237719, Table1a1

Genes (6):
- CSK (C-terminal Src kinase)
- EPAS1 (endothelial PAS domain protein 1)
- NNT (nicotinamide nucleotide transhydrogenase)
- PGD (phosphogluconate dehydrogenase)
- PTPN12 (protein tyrosine phosphatase non-receptor type 12)
- SRP19 (signal recognition particle 19)

Signature: Viral_Huang01_9genes
TABLE 1 Summary of Genes Upregulated by Induction of HCV NS Proteins (Hepatitis C Virus  Nonstructural proteins) Genes upregulated in the 5th day after removal of Dox; Table 1 shows the genes whose mRNA level was increased most efficiently (fold change ^ 2) at day 5 and at day 10  respectively  after removal of Dox from the medium. Note. Genes whose average difference (a.v.) of expression .100 are shown and listed in order of inducing fold. Data are presented as fold
changes calculated according to the a.v. of the genes before and after induction.
